Transcription factor: ZSCAN5A (zinc finger and SCAN domain containing 5A)
Species: Homo sapiens
Database: ChEA3 tissue library, fibroblast
Content: genes co-expressed with the factor in samples of this tissue

Co-expressed genes (300):
SLC28A2, NUGGC, NPHP1, TSPAN10, CCL16, EFCAB12, ODAD1, GTF2IRD2, TTI2, NCKAP1L, MARCKSL1P2, DNAL1, ST8SIA1, SULT1C2, LAIR1, SLC16A10, SLC24A4, ANKRD30B, ARGFXP1, CD6, GPR137C, ZNF781, H4C1, OR51E2, AC098614.2,
TMEM120B, ZFR2, LILRA5, H2BC3, SIAE, AC111200.2, GREB1, AZU1, ACOXL, SHF, CHAF1B, GSTO2, LGR6, ZNF3, TUBD1, DDX25, SPIB, ATG16L2, U91328.2, E2F3P2, PCDHGB8P, ACSF2, ELAPOR1, RTCA, ATP5PD,
H4C13, H2AC12, ISCA1, GPR4, ZNF90P3, HS3ST2, ZNF556, ZNF835, FKRP, DACT3, SLC15A1, AC008686.1, SCLY, BLTP3A, NOX5, HEMK1, RAB37, WDR31, TMEM107, NFATC3, C20orf144, XYLT2, H2AC7, VENTX, DAND5,
ZGLP1, CCDC24, ADGRF1, RP11-252A24.2, LASP1NB, H4C9, PTCH2, AKIP1, ADGRD2, MIR9-1HG, OSBPL10, C5AR2, DPP9, ZNF500, YEATS2, SLC1A6, AMT, MRPS17P1, ARGFX, TDRD12, BRIX1, BORCS8, ANKS4B, PPIE, KIAA0586,
PPIAL4G, NDRG3, ANKRD62, ZNF382, H4C16, H4C2, PTCHD1, ZNF383, H4C8, CTD-2369P2.10, SLC5A5, HNF1B, NMNAT1, ICA1L, KCNMB4, OAZ3, TEDDM1, MICA, CDC5L, OPRK1, RP11-333E13.4, FBXO48, DAGLB, NKAP, S1PR3,
RASGRP3, LNX2, H4C5, IGSF6, TMEM41A, INMT, H4C11, SFI1, H2AC15, RND1, DDX19A, TLCD2, NOVA1, ADRB1, TMPRSS11B, GABPB2, H3C13, POMZP3, RIPPLY3, AC004386.4, HINT3, CELF4, GCM1, SERAC1, SEC22A,
MSX1, DBP, ZNF688, RPS6KA5, ADPRHL1, H2BC11, RP11-628J14.1, MS4A2, PLCD4, KLHL2, GNPTAB, SYAP1, KY, PGPEP1, H4C15, ALG14, TBR1, H2AC4, RPS3AP46, PSPN, NPFFR1, EMC3-AS1, RP11-566K19.12, RPLP0P2, PTCH1,
ADAMTS18, TMEM130, BCL10, FUT2, RPS6KA6, CDY3P, ASRGL1, RHD, TMEM266, FAM110D, CACNG8, ZNF277, MOBP, ASB18, SLC29A4, TRMT9B, SAMD13, NPAP1P3, HINFP, NOVA2, PRMT7, HRK, DNAI4, KIN, TAF1D,
MYH7B, TAF8, CNR2, XPNPEP3, ZSWIM1, ZNF8, H2BC26, H2AC21, ZNF623, SLC25A48, H3P4, VTI1A, HOOK2, ZNF638, RP1-296G17.3, ANGPT2, NIFKP4, SLC25A45, HES7, MIGA1, KIF6, KB-1980E6.2, PGBD4, MAPK12, ZNF66,
VPS50, BPNT1, CCNDBP1, H2BC15, RP11-551L14.4, AC002429.5, CELF5, MON1B, PCBD2, CATSPERG, ZNF286B, CNDP1, MAS1, CIITA, PSD4, PEX26, PLPP2, MORN3, HAMP, MPZL3, ABHD1, FGD2, MTHFD2P1, H2BC17, INTS10,
CCDC170, NDUFS7, EPHA3, ELAVL3, POU2F3, ABC7-42418200C9.1, CCDC27, DYNC2I1, SLC11A1, ANKRD13D, CD3G, H2BC2P, OR7D2, KIR2DL2, ZC3H4, SYT12, ZNF284, FAM221A, TTF2, KLRK1, SRGAP2B, FOXB1, OR51F2, NDUFB1, KCNMB1,
DOCK8, LMO3, RPSAP36, EMCN, AFMID, ZBTB25, HAUS5, AC011515.2, TCF7L1, MAP3K11, CRB1, ARK2C, RPL7L1, GPR35, CPT2, SRARP, BEND2, ODAPH, TXK, AC002314.4, AP005901.1, CYP4F11, LGI1, RP11-350G24.2, H2BC7
